Organism: Saccharomyces cerevisiae S288C
Source: Saccharomyces Genome Database phenotype annotations

Genes whose perturbation gives this phenotype (1):
- RNR4 (ribonucleotide-diphosphate reductase subunit RNR4): unspecified, classical genetics, UV irradiation PMID:3325742

Phenotype: mitochondrial rho- mutation frequency: increased (3-(ethoxycarbonyl)psoralen)
Parent terms: is a mitochondrial rho- mutation frequency: increased
